Organism: Homo sapiens
Source: miEAA, miRPathDB GO Molecular function mature

microRNAs (28):
- hsa-miR-101-3p
- hsa-miR-1252-3p
- hsa-miR-125a-5p
- hsa-miR-125b-1-3p
- hsa-miR-125b-5p
- hsa-miR-126-3p
- hsa-miR-133b
- hsa-miR-141-3p
- hsa-miR-145-5p
- hsa-miR-148a-3p
- hsa-miR-17-5p
- hsa-miR-192-5p
- hsa-miR-196a-5p
- hsa-miR-196b-5p
- hsa-miR-199a-5p
- hsa-miR-19a-3p
- hsa-miR-203a-3p
- hsa-miR-206
- hsa-miR-34a-5p
- hsa-miR-3646
- hsa-miR-370-3p
- hsa-miR-3927-3p
- hsa-miR-451a
- hsa-miR-455-5p
- hsa-miR-494-3p
- hsa-miR-497-5p
- hsa-miR-6831-5p
- hsa-miR-9-3p

microRNA set: protein serine/threonine/tyrosine kinase activity
